microRNA set: high-density lipoprotein particle remodeling (GO:0034375)
Species: Homo sapiens
Database: miEAA, GO Annotations indirect mature

microRNAs (245):
hsa-miR-1-3p hsa-miR-106a-3p hsa-miR-10a-5p hsa-miR-10b-5p hsa-miR-1224-3p hsa-miR-1228-3p hsa-miR-1234-3p hsa-miR-1247-3p hsa-miR-1248 hsa-miR-125a-3p hsa-miR-128-3p hsa-miR-1289 hsa-miR-129-5p hsa-miR-1304-3p hsa-miR-1305 hsa-miR-135a-5p hsa-miR-135b-5p hsa-miR-148b-3p hsa-miR-150-5p hsa-miR-181d-3p hsa-miR-1827 hsa-miR-185-5p hsa-miR-1908-5p hsa-miR-1910-3p hsa-miR-1915-3p
hsa-miR-194-3p hsa-miR-197-3p hsa-miR-199a-3p hsa-miR-199a-5p hsa-miR-204-5p hsa-miR-211-5p hsa-miR-214-5p hsa-miR-216a-5p hsa-miR-216b-5p hsa-miR-219a-5p hsa-miR-219b-3p hsa-miR-223-3p hsa-miR-2355-3p hsa-miR-24-3p hsa-miR-25-5p hsa-miR-26b-5p hsa-miR-2909 hsa-miR-302f hsa-miR-31-5p hsa-miR-3121-5p hsa-miR-3123 hsa-miR-3135b hsa-miR-3152-5p hsa-miR-3158-5p hsa-miR-3176
hsa-miR-3179 hsa-miR-3184-3p hsa-miR-3187-3p hsa-miR-3190-5p hsa-miR-3198 hsa-miR-3202 hsa-miR-324-5p hsa-miR-335-5p hsa-miR-339-5p hsa-miR-342-3p hsa-miR-34a-3p hsa-miR-34b-3p hsa-miR-3610 hsa-miR-3612 hsa-miR-3613-3p hsa-miR-3614-5p hsa-miR-3663-3p hsa-miR-3663-5p hsa-miR-3664-3p hsa-miR-3672 hsa-miR-371a-5p hsa-miR-371b-5p hsa-miR-372-5p hsa-miR-373-5p hsa-miR-377-5p
hsa-miR-378a-5p hsa-miR-3909 hsa-miR-3919 hsa-miR-3922-3p hsa-miR-3925-3p hsa-miR-3926 hsa-miR-3929 hsa-miR-3934-5p hsa-miR-411-5p hsa-miR-4252 hsa-miR-4267 hsa-miR-4271 hsa-miR-4278 hsa-miR-4284 hsa-miR-4287 hsa-miR-4294 hsa-miR-4300 hsa-miR-4309 hsa-miR-431-5p hsa-miR-4330 hsa-miR-4421 hsa-miR-4432 hsa-miR-4433a-3p hsa-miR-4435 hsa-miR-4436b-5p
hsa-miR-4446-5p hsa-miR-4455 hsa-miR-4478 hsa-miR-4486 hsa-miR-4487 hsa-miR-4495 hsa-miR-450b-5p hsa-miR-451b hsa-miR-4524a-3p hsa-miR-4524b-3p hsa-miR-455-3p hsa-miR-4633-3p hsa-miR-4635 hsa-miR-4640-5p hsa-miR-4649-3p hsa-miR-4649-5p hsa-miR-4684-5p hsa-miR-4685-3p hsa-miR-4688 hsa-miR-4695-5p hsa-miR-4696 hsa-miR-4699-5p hsa-miR-4701-5p hsa-miR-4704-3p hsa-miR-4709-3p
hsa-miR-4722-5p hsa-miR-4726-5p hsa-miR-4740-3p hsa-miR-4747-5p hsa-miR-4755-5p hsa-miR-4768-3p hsa-miR-4780 hsa-miR-4782-3p hsa-miR-4786-5p hsa-miR-4793-3p hsa-miR-485-5p hsa-miR-5000-5p hsa-miR-5006-3p hsa-miR-501-5p hsa-miR-508-5p hsa-miR-5088-3p hsa-miR-5091 hsa-miR-510-5p hsa-miR-512-5p hsa-miR-5196-5p hsa-miR-5197-3p hsa-miR-548a-3p hsa-miR-548ar-3p hsa-miR-548az-3p hsa-miR-548c-3p
hsa-miR-548e-3p hsa-miR-548f-3p hsa-miR-548s hsa-miR-5571-5p hsa-miR-558 hsa-miR-5583-3p hsa-miR-5589-3p hsa-miR-5591-5p hsa-miR-564 hsa-miR-5690 hsa-miR-5692a hsa-miR-5694 hsa-miR-5699-3p hsa-miR-5739 hsa-miR-588 hsa-miR-589-3p hsa-miR-593-3p hsa-miR-6085 hsa-miR-6086 hsa-miR-6131 hsa-miR-615-3p hsa-miR-616-5p hsa-miR-623 hsa-miR-627-3p hsa-miR-640
hsa-miR-6499-3p hsa-miR-650 hsa-miR-6500-3p hsa-miR-6500-5p hsa-miR-6508-3p hsa-miR-6509-3p hsa-miR-6511a-5p hsa-miR-6512-3p hsa-miR-6514-3p hsa-miR-6516-5p hsa-miR-658 hsa-miR-661 hsa-miR-665 hsa-miR-6720-5p hsa-miR-6722-5p hsa-miR-6726-5p hsa-miR-6729-3p hsa-miR-6729-5p hsa-miR-6732-3p hsa-miR-6734-3p hsa-miR-6743-5p hsa-miR-6749-3p hsa-miR-676-3p hsa-miR-6764-5p hsa-miR-6766-3p
hsa-miR-6777-3p hsa-miR-6778-3p hsa-miR-6780b-3p hsa-miR-6789-5p hsa-miR-6790-3p hsa-miR-6808-5p hsa-miR-6811-3p hsa-miR-6813-5p hsa-miR-6818-3p hsa-miR-6821-3p hsa-miR-6823-5p hsa-miR-6824-5p hsa-miR-6832-3p hsa-miR-6832-5p hsa-miR-6836-3p hsa-miR-6840-3p hsa-miR-6843-3p hsa-miR-6848-3p hsa-miR-6849-3p hsa-miR-6852-3p hsa-miR-6864-3p hsa-miR-6869-5p hsa-miR-6874-5p hsa-miR-6884-5p hsa-miR-6890-3p
hsa-miR-6893-5p hsa-miR-6895-3p hsa-miR-7107-5p hsa-miR-7113-5p hsa-miR-7160-5p hsa-miR-764 hsa-miR-766-3p hsa-miR-769-5p hsa-miR-7703 hsa-miR-7977 hsa-miR-8064 hsa-miR-874-5p hsa-miR-877-3p hsa-miR-891a-3p hsa-miR-920 hsa-miR-924 hsa-miR-92a-3p hsa-miR-939-3p hsa-miR-940 hsa-miR-96-5p
